Organism: Mus musculus
Source: miEAA, miRTarBase mature

microRNAs (7):
- mmu-miR-329-3p
- mmu-miR-362-3p
- mmu-miR-466m-3p
- mmu-miR-128-3p
- mmu-miR-466i-3p
- mmu-miR-466f-3p
- mmu-miR-466o-3p

microRNA set: Dnajb6
